# PMC10134362-CAM4-12-8452-s004.xlsx-Venny-325 In Cis KO Up And Cis WT Up

Organism: Homo sapiens
Source: Enrichr library Rummagene signatures
Set type: gene sets mined from supplementary tables of open-access papers
Resource: https://rummagene.com/

Labelled up (312):
ABHD17A, ABLIM3, ACACB, ACAD9, ACAT2, ACLY, ACTG1, ACTN4, ADCK2, ALDH1L1, ALDOC, ALPL, ANGPT2, ANXA6, AP4M1, APLN, ARHGAP24, ARHGDIB, ARMC2, ASTN1, B3GALT5, B4GAT1, BCAR1, BCHE, BCL2L1,
BPGM, BRD3OS, BRINP2, CAMK2G, CAPN2, CAT, CCDC106, CCDC74A, CCDC74B, CCDC9B, CCN2, CCNA1, CCNB1, CCNB2, CCNI, CDCA2, CDK5, CEP131, CES2, CFAP46, CHST14, CIB2, CLPB, COL17A1, COQ3,
CRTAP, CSNK1G2, CTDSPL, CTSC, CXCR4, CYB5R2, CYTL1, DARS2, DGLUCY, DHCR24, DHCR7, DLGAP5, DMAP1, DNAH11, DPYSL4, DUSP18, DYNC2I1, DYNC2I2, EEF2, EFTUD2, EHD3, EI24, EIF3L, EIF4B, EMC10,
EPHA4, EPHB1, ERG28, ESS2, FADS2, FAM110A, FAM81A, FBLN5, FCHO1, FDFT1, FDPS, FDXACB1, FDXR, FEV, FLRT3, FLT4, FOXA2, FPGT, FRMD5, FSIP1, GABRD, GAS2L1, GASK1A, GATM, GM2A,
GNPAT, GPR162, GPR55, GPRIN3, GSTM4, HARS1, HAS2, HDGFL2, HFE, HIRA, HJURP, HMGCS1, HNRNPA1, HNRNPA1L2, HNRNPA1L3, HNRNPA3, HOPX, HOXB13, HOXB6, HSD17B2, HSD17B7, HSP90AA1, HSP90AA4P, HSPA8, HSPG2,
IDH1, IFT122, IFT22, INSIG1, IQGAP2, ITGA10, ITGAX, JAKMIP2, JPH2, KIAA1755, KIF18B, KIF20A, KIF9, KLHL4, LCTL, LDB2, LIG1, LOXL1, LPCAT4, LPIN1, LRATD1, LRFN3, LRRC45, LRRIQ1, MAGED1,
MAP1A, MAP3K11, MAP4K4, MAPKBP1, MBTPS1, METTL9, MGST2, MNS1, MOK, MPND, MRPS15, MSMO1, MSN, MT-ND5, MVD, MVK, MYO10, MZF1, NCAPD2, NCOR2, NEURL1B, NF2, NFE2L3, NIPSNAP1, NOL12,
NPAS2, NREP, NSDHL, NT5DC1, NTRK2, NUAK2, NUCB1, NUDT2, ODAD2, OGDHL, OLFML3, PAK4, PCIF1, PCOLCE, PCYT2, PDE7B, PDZD2, PDZD4, PECR, PHEX, PHLDB1, PHTF1, PIF1, PIR, PLEKHH2,
PLS3, PLXNB2, PPP2R5D, PRDM1, PRKCSH, PRR11, PRSS12, PRXL2A, PSMC1, PSMD1, PSMD3, PTDSS1, PTPRA, PTX3, PYM1, QARS1, R3HCC1, RAB11FIP4, RASL12, RASSF4, RBM14, RBM14-RBM4, REEP2, RFX8, RGCC,
RHOJ, RNF26, RPL4, RRP36, SACK1D, SALL2, SAMD15, SART1, SASH1, SCD, SCPEP1, SCUBE3, SEMA4G, SEPTIN4, SERTM1, SH3BP5L, SH3PXD2A, SH3TC2, SHC1, SHROOM2, SKP2, SLC25A5, SLC37A4, SLC7A8, SMARCA1,
SNAPIN, SNPH, SNRNP70, SNRPA, SNRPA1, SNX33, SORD, SOX9, SPATA7, SPC24, SPINT1, SPP1, SPTB, SQOR, SRPX, SRRT, SRSF3, SRSF4, STAC2, STARD4, STC1, STK36, STN1, SUOX, SURF2,
TACC3, TBCD, TCTN2, TECR, TENM4, TERT, TIPE1, TM4SF1, TMEM171, TMEM191B, TMEM191C, TMEM37, TNFRSF11A, TNFRSF11B, TNFRSF19, TOP2B, TPGS1, TRAF7, TRIM16, TRIM16L, TRMT2B, TTC12, TUBB4A, TUBB6, UBXN8,
VANGL2, VASH1, VASH2, VDAC1, VIM, WDR90, WNK4, WWTR1, XDH, XKR8, ZNF414, ZNF775

Study: PMC10134362
